Disease: fetal akinesia deformation sequence syndrome 3
Species: Rattus norvegicus
Database: Alliance of Genome Resources disease annotations
Description: A fetal akinesia deformation sequence that has material basis in homozygous or compound heterozygous mutation in the DOK7 gene on chromosome 4p16.3.
Identifier: DOID:0111376
Synonyms: FADS3; fetal akinesia deformation sequence 3
Parent terms: is a autosomal recessive disease; is a fetal akinesia deformation sequence syndrome
Evidence codes: IEA electronic annotation

Associated genes (1):
- Dok7 (docking protein 7): implicated via orthology, IEA based on DOK7 (Hsa)
